coronary vasculature morphogenesis
Homo sapiens, Harmonizome dataset GO Biological Process Annotations

The process in which the anatomical structures of blood vessels of the heart are generated and organized. The blood vessel is the vasculature carrying blood. (Gene Ontology, GO_0060977)

Link: http://amigo.geneontology.org/amigo/term/GO:0060977
Set type: biological process
Association: gene-biological process associations from curated gene annotations
Measurement: association by literature curation

Genes (8):
- HAND2 (heart and neural crest derivatives expressed 2)
- HEY2 (hes related family bHLH transcription factor with YRPW motif 2)
- NOTCH1 (notch receptor 1)
- NRP1 (neuropilin 1)
- SEC24B (SEC24 homolog B, COPII component)
- SETD2 (SET domain containing 2, histone lysine methyltransferase)
- TBX1 (T-box transcription factor 1)
- VEGFA (vascular endothelial growth factor A)
